GO term: endoplasmic reticulum-Golgi intermediate compartment membrane
Species: Saccharomyces cerevisiae S288C
Database: Gene Ontology annotations
Description: The lipid bilayer surrounding any of the compartments of the endoplasmic reticulum (ER)-Golgi intermediate compartment system.
Identifier: GO:0033116
Synonyms: ER-Golgi intermediate compartment membrane
Parent terms: is a bounding membrane of organelle; part of endoplasmic reticulum-Golgi intermediate compartment
Aspect: cellular component
Evidence codes: IBA biological aspect of ancestor; IDA direct assay; IEA electronic annotation

Genes annotated directly (2):
- NVJ2 (Nvj2p): is active in, IDA PMID:28011845; IBA
- VMA21 (Vma21p): located in, IEA
